Organism: Homo sapiens
Source: Harmonizome dataset CTD Gene-Chemical Interactions
Set type: chemical
Association: gene-chemical associations by manual literature curation
Measurement: association by literature curation

Genes (29):
NFE2L2, CYCS, FAS, CASP9, FN1, CASP8, BID, CDK4, CASP3, CCND1, MAPK3, UGT2B15, NQO1, CDKN1A, BCL2, PPARG, FASLG, CDK2, BCL2L1, MAPK9, MAPK1, TGFB1, TNFRSF10A, TP53, COMT,
AKT1, BAX, MAPK14, MAPK8

Set: esculetin
Umbelliferone in which the hydrogen at position 6 is substituted by a hydroxy group. It is used in filters for absorption of ultraviolet light. (Chemical Entities of Biological Interest Ontology, CHEBI_490095)
Link: http://ctdbase.org/detail.go?type=chem&acc=C007628
